synapse maturation
Sus scrofa, Gene Ontology annotations

The process that organizes a synapse so that it attains its fully functional state. Synaptic maturation plays a critical role in the establishment of effective synaptic connections in early development.

Identifier: GO:0060074
Synonyms: synaptic maturation
Parent terms: is a developmental maturation; is a synapse organization; part of nervous system development
Aspect: biological process
Evidence codes: IBA biological aspect of ancestor; IEA electronic annotation

Genes annotated directly (4):
- PALM (paralemmin): involved in, IBA
- SEZ6 (seizure related 6 homolog): involved in, IBA
- SEZ6L (seizure related 6 homolog like): involved in, IBA; IEA
- SYBU (syntabulin): involved in, IBA

Genes annotated directly: involved in, IEA (5):
BCAN, CX3CR1, LNX1, ROBO2, SEZ6L2
